Organism: Rattus norvegicus
Source: Gene Ontology annotations
Aspect: biological process
Evidence codes: IEP expression pattern

Genes annotated directly (1):
- Ppp1r9b (protein phosphatase 1, regulatory subunit 9B): involved in, IEP PMID:12112407

Further genes annotated to more specific terms (12):
Tomm70, Nat1, Gclm, Crls1, Rapgef3, Abcb1a, Gclc, L1cam, F2, Txn1, Hspa9, F7

GO term: response to L-phenylalanine derivative
Any process that results in a change in state or activity of a cell or an organism (in terms of movement, secretion, enzyme production, gene expression, etc.) as a result of a L-phenylalanine derivative stimulus.
Identifier: GO:1904386
Parent terms: is a response to nitrogen compound
Child terms with annotated genes: response to thyroxine (11); cellular response to L-phenylalanine derivative (4); response to L-dopa (1)
